ribosomal large subunit biogenesis (GO:0042273)
Caenorhabditis elegans, WormEnrichr library Coexpression Predicted GO Biological Process 2018

Set type: genes predicted for the term from their co-expression with genes already linked to it

Genes (200):
W09C5.1, nduv-2, ndua-7, set-29, fars-3, rps-21, mrps-7, T22H9.1, mai-2, tin-13, nape-1, rps-20, abcf-3, mrpl-16, rpl-7, ZK1127.5, iff-2, aatf-1, znf-593, F52C12.6, emre-1, nubp-1, dkc-1, mrps-15, cyc-2.1,
mrps-12, mrps-18A, coq-3, romo-1, garr-1, mtss-1, mrpl-24, nol-53, snu-13, gtf-2H4, rpl-11.2, mppb-1, Y61A9LA.10, nsun-1, cox-17, C25G4.2, tomm-40, mrps-18B, rpl-6, rps-27, phb-1, tin-9.1, rrsr-1, rpl-9, rrp-1,
rpl-10a, mppa-1, rpl-34, nobh-1, cri-3, nsun-5, rpl-23A.2, T27E9.2, mrps-24, rpl-17, cps-6, F55F8.3, rpl-22, mrpl-10, rpl-38, gldi-1, K10C3.5, drr-2, rplp-0, tomm-7, C16A3.6, eif-6, cyn-3, cdkr-3, rpl-24,
rps-14, lpd-6, rps-7, mrps-6, ciao-1, byn-1, rps-19, pro-1, rps-27A, prdx-6, rpl-5, R12E2.13, phb-2, daf-31, mrpl-55, Y116A8C.30, exos-7, rsl-24D1, rpl-23A.1, F29A7.6, rps-23, ubq-2, rpl-36, cox-7C, rps-3,
K12H4.3, mrpl-39, tag-151, cox-15, F53E10.6, rpl-29, sec-61.B, rbd-1, cyn-13, ZK1127.4, nduf-6, gfm-1, R06C1.4, umps-1, ddp-1, Y54E10A.10, emg-1, timm-23, nol-14, rpl-31, tin-10, tomm-20, mrpl-47, mtrf-1L, snr-5,
rps-4, mrps-11, Y53F4B.14, mrpl-2, mrpl-20, rps-8, rpl-14, did-2, mrpl-41, his-71, rplp-1, rpc-25, mrpl-11, rab-19, Y53G8AR.8, C18A3.3, dis-3, nol-16, rpl-3, ife-2, C14B9.10, pfd-1, lpd-7, pro-2, mrps-16,
ZK512.4, eif-3.F, tac-1, C43E11.9, pars-1, vab-23, tut-1, rpsa-1, rpl-13A, mrpl-13, nog-1, rps-10, Y39B6A.34, rack-1, tufm-1, H06I04.3, F09E5.3, F56B3.11, F37F2.2, rpl-26, Y48A6B.3, pus-1, rps-15, pyp-1, ndab-1,
let-60, puf-12, dnj-10, lars-2, rps-9, sec-61.G, C47G2.3, rps-5, mrps-2, nud-1, rpl-15, rpl-35, bop-1, mac-1, ndus-8, Y52B11A.10, arx-5, rpl-8, mrpl-58, rps-16, skr-3, riok-2, ife-1, mrps-9, rpl-10L
